# negative regulation of MAPK cascade

Organism: Arabidopsis thaliana
Source: Gene Ontology annotations
Aspect: biological process
Evidence codes: IBA biological aspect of ancestor

Any process that stops, prevents, or reduces the frequency, rate or extent of signal transduction mediated by the MAPKKK cascade.

Genes annotated directly (2):
- DSPTP1 (dual specificity protein phosphatase 1): involved in, IBA
- MKP2 (MAPK phosphatase 2): involved in, IBA

Identifier: GO:0043409
Synonyms: down regulation of MAPK cascade; down regulation of MAPKKK cascade; down-regulation of MAPK cascade; down-regulation of MAPKKK cascade; downregulation of MAPK cascade; downregulation of MAPKKK cascade
Parent terms: is a regulation of MAPK cascade; is a negative regulation of intracellular signal transduction
Regulates: negatively regulates MAPK cascade
